Organism: Sus scrofa
Source: Gene Ontology annotations
Aspect: molecular function
Evidence codes: IBA biological aspect of ancestor; IEA electronic annotation

Genes annotated directly (2):
- GRK2: enables, IEA; IBA
- GRK3: enables, IEA; IBA

Genes annotated directly: enables, IEA (5):
GRK7, GRK1, GRK5, GRK4, GRK6

GO term: G protein-coupled receptor kinase activity
Catalysis of the reaction: ATP + G protein-coupled receptor = ADP + G protein-coupled receptor phosphate.
Identifier: GO:0004703
Synonyms: G protein coupled receptor phosphorylating protein kinase activity; G-protein-coupled receptor phosphorylating protein kinase activity; GPCR phosphorylating protein kinase activity
Parent terms: is a protein serine/threonine kinase activity
Child terms with annotated genes: rhodopsin kinase activity (2)
